# regulation of response to stress

Organism: Homo sapiens
Source: Harmonizome dataset GO Biological Process Annotations 2025
Set type: biological process
Association: gene-biological process associations from curated gene annotations
Measurement: association by literature curation

Any process that modulates the frequency, rate or extent of a response to stress. Response to stress is a change in state or activity of a cell or an organism (in terms of movement, secretion, enzyme production, gene expression, etc.) as a result of a disturbance in organismal or cellular homeostasis, usually, but not necessarily, exogenous (e.g. temperature, humidity, ionizing radiation). (Gene Ontology, GO_0080134)

Genes (13):
CORO2B, EIF4G1, CRHBP, STOX1, OPRM1, MACROH2A1, BMP10, IL10, HAPSTR1, SLC38A2, MLC1, DYRK3, ADCY8

Link: http://amigo.geneontology.org/amigo/term/GO:0080134
